# regulation of synapse assembly

Organism: Drosophila melanogaster
Source: Gene Ontology annotations
Aspect: biological process
Evidence codes: IDA direct assay; IEA electronic annotation; IMP mutant phenotype

Any process that modulates the frequency, rate or extent of synapse assembly, the aggregation, arrangement and bonding together of a set of components to form a synapse.

Genes annotated directly (5):
- Cdk5 (Cyclin-dependent kinase 5): involved in, IEA
- Liprin-beta (Liprin-beta): involved in, IDA (occurs in neuromuscular junction) PMID:21084592; IMP (occurs in neuromuscular junction) PMID:21084592
- Rac1 (Rac1): involved in, IMP PMID:11124895
- stan (starry night): involved in, IDA PMID:17321750
- unc-104 (uncoordinated-104): involved in, IMP PMID:23770702

Further genes annotated to more specific terms (124):
Abl Abp1 Akt alpha-Spec Ank2 Arfip Arp2 Arp3 atl beta-Spec brat btl cac Cals CaMKII CASK caz Cdc42 CG42638 Cip4 cpb Csk Cul2 Cul5 cup
Dad dbo dlg1 dysc ena Eps-15 ewg Fak Fas2 Fmr1 Fsn futsch Galphao gbb gig hiw HSPC300 htl Itgbn Kat60 kis LanA Liprin-gamma Mad Med
metro mir-219 mir-289 mir-315 mir-8 mir-958 mnb Mob2 Mob4 mr mTor nanos Nedd4 Nf1 nmo Nsf2 nwk Octbeta1R Octbeta2R Pak Pak3 Patr-1 Pi3K92E Pi4KIIIalpha PIP5K59B
plum pum Rab8 Rae1 raptor Rheb RhoGAP68F RhoGAP92B rictor ringer sax scb Sdc Sec8 sgg simj Sin1 SkpA slo Smn Snx16 spartin spas spict spin
Spn Src42A Src64B Srpk79D stau stj Strip Syn1 Syn2 Synd Syp Syx4 Tao Tbce TBPH tkv trio Trpml Ube3a Vav veli WASp wit wnd

Identifier: GO:0051963
Synonyms: regulation of synapse biogenesis; regulation of synaptogenesis
Parent terms: is a regulation of synapse organization; is a regulation of cell junction assembly
Regulates: regulates synapse assembly
Child terms with annotated genes: regulation of synaptic assembly at neuromuscular junction (122); negative regulation of synapse assembly (46); positive regulation of synapse assembly (48); regulation of presynapse assembly (2)
